Organism: Caenorhabditis elegans
Source: Alliance of Genome Resources disease annotations
Evidence codes: IEA electronic annotation

Associated genes (1):
- sft-1 (SURF1-like protein): implicated via orthology, IEA based on SURF1 (Hsa)

Disease: Charcot-Marie-Tooth disease type 4K
A Charcot-Marie-Tooth disease type 4 that has material basis in homozygous or compound heterozygous mutation in the SURF1 gene on chromosome 9q34.
Identifier: DOID:0110187
Synonyms: autosomal recessive Charcot-Marie-Tooth disease type 4K; CHARCOT-MARIE-TOOTH DISEASE, DEMYELINATING, AUTOSOMAL RECESSIVE, TYPE 4K; Charcot-Marie-Tooth disease, demyelinating, type 4K; CHARCOT-MARIE-TOOTH NEUROPATHY, DEMYELINATING, AUTOSOMAL RECESSIVE, TYPE 4K; CMT4K; SURF1-related Charcot-Marie-Tooth disease type 4
Parent terms: is a Charcot-Marie-Tooth disease type 4; is a autosomal recessive disease
